Organism: Homo sapiens
Source: DisGeNET, all sources
Class: Disease or Syndrome

Score below 0.1, mostly text-mined (6):
RUNX1 ABL1 CD6 ETV6 GATA1 STYK1

Disease: Tetrasomy 21
UMLS: C4707057
